# NLRP3 inflammasome complex assembly

Organism: Mus musculus
Source: Gene Ontology annotations
Aspect: biological process
Evidence codes: IBA biological aspect of ancestor; IDA direct assay; IEA electronic annotation; IMP mutant phenotype; ISO sequence orthology

The aggregation, arrangement and bonding together of a set of components to form the NLRP3 inflammasome complex, occurring at the level of an individual cell.

Genes annotated directly (5):
- Nlrp3 (NLR family, pyrin domain containing 3): acts upstream of or within, IMP PMID:22753929 | involved in, IDA PMID:23582325; IDA PMID:26173909; IDA PMID:27043286; IDA PMID:28465465; 9 more
- Gkn2 (gastrokine 2): acts upstream of or within, IMP PMID:32226647
- Pycard (PYD and CARD domain containing): involved in, IEA; ISO
- Kcnj8 (potassium inwardly-rectifying channel, subfamily J, member 8): acts upstream of or within, IDA PMID:28928055; IMP PMID:28928055
- Ccdc92 (coiled-coil domain containing 92): acts upstream of or within, IMP PMID:36594018 | involved in, IBA

Genes annotated directly: acts upstream of or within, ISO (18):
Zdhhc5 Trim65 Zdhhc1 Mapk8 Nek7 Brcc3dc Csnk1a1 Trim31 Abhd17a Irgm2 Mavs Gsdmd Ufl1 Brcc3 Igtp Lats1 Irgm1 Marchf5

Identifier: GO:0044546
Synonyms: NALP3 inflammasome complex assembly
Parent terms: is a canonical inflammasome complex assembly
